Organism: Schizosaccharomyces pombe
Source: PomBase single-locus phenotype annotations

Genes whose perturbation gives this phenotype (2):
- trm8 (tRNA (guanine-N7-)-methyltransferase catalytic subunit Trm8): trm8delta (deletion, gel electrophoresis) PMID:32841241
- trz2 (3'-tRNA-processing endonuclease Trz2): trz2-1 (amino_acid_mutation, Not assayed or wild type, gel electrophoresis) PMID:23928301

Further genes annotated to more specific terms (1):
ppr10

Phenotype: normal mature tRNA level
A cell phenotype observed in the vegetative growth phase of the life cycle in which the amount of mature transfer RNA (tRNA) measured in a cell is normal (i.e. indistinguishable from wild type). Total tRNA or a specific tRNA may be measured.
Identifier: FYPO:0002580
Synonyms: normal mature transfer RNA level; normal mature tRNA level during vegetative growth; normal mature tRNA transcript level
Parent terms: is a normal RNA level during vegetative growth
Child terms with annotated genes: normal mature mitochondrial tRNA level (1)
